Snijders Blok-Campeau syndrome
Danio rerio, Alliance of Genome Resources disease annotations

An autosomal dominant intellectual developmental disorder characterized by global developmental delay with delayed speech acquisition, impaired intellectual development of variable severity, and hypotonia that has material basis in heterozygous mutation in the CHD3 gene on chromosome 17p13.

Identifier: DOID:0070668
Synonyms: CHD3-RELATED CONDITION; CHD3-RELATED DISORDER; IDDMSF; INTELLECTUAL DEVELOPMENTAL DISORDER WITH MACROCEPHALY, SPEECH DELAY, AND DYSMORPHIC FACIES; SNIBCPS
Parent terms: is a autosomal dominant intellectual developmental disorder; is a Facies; is a Macrocephaly; is a Language Development Disorders
Evidence codes: IEA electronic annotation

Associated genes (1):
- chd3 (chromodomain helicase DNA binding protein 3): implicated via orthology, IEA based on CHD3 (Hsa)
